negative regulation of dna binding
Homo sapiens, Harmonizome dataset GO Biological Process Annotations 2015

Any process that stops or reduces the frequency, rate or extent of DNA binding. DNA binding is any process in which a gene product interacts selectively with DNA (deoxyribonucleic acid). (Gene Ontology, GO_0043392)

Link: http://amigo.geneontology.org/amigo/term/GO:0043392
Set type: biological process

Genes (44):
- RSF1 (remodeling and spacing factor 1)
- LEF1 (lymphoid enhancer binding factor 1)
- SRI (sorcin)
- HAND2 (heart and neural crest derivatives expressed 2)
- TWIST2 (twist family bHLH transcription factor 2)
- HEY1 (hes related family bHLH transcription factor with YRPW motif 1)
- ZNF675 (zinc finger protein 675)
- CTNNBIP1 (catenin beta interacting protein 1)
- HEY2 (hes related family bHLH transcription factor with YRPW motif 2)
- HABP4 (hyaluronan binding protein 4)
- MDFI (MyoD family inhibitor)
- E2F1 (E2F transcription factor 1)
- JUN (Jun proto-oncogene, AP-1 transcription factor subunit)
- TNKS (tankyrase)
- HMGA2 (high mobility group AT-hook 2)
- MSX1 (msh homeobox 1)
- MSX2 (msh homeobox 2)
- SIN3A (SIN3 transcription regulator family member A)
- ID1 (inhibitor of DNA binding 1)
- HMOX1 (heme oxygenase 1)
- NEK2 (NIMA related kinase 2)
- GZMA (granzyme A)
- WFIKKN2 (WAP, follistatin/kazal, immunoglobulin, kunitz and netrin domain containing 2)
- ANKRD33 (ankyrin repeat domain 33)
- PPARA (peroxisome proliferator activated receptor alpha)
- DDIT3 (DNA damage inducible transcript 3)
- SOX11 (SRY-box transcription factor 11)
- NFKBIA (NFKB inhibitor alpha)
- ZNF462 (zinc finger protein 462)
- SUMO1 (small ubiquitin like modifier 1)
- ZFP90 (ZFP90 zinc finger protein)
- SP100 (SP100 nuclear body protein)
- KDM1A (lysine demethylase 1A)
- ID2 (inhibitor of DNA binding 2)
- PER2 (period circadian regulator 2)
- HAND1 (heart and neural crest derivatives expressed 1)
- TFAP4 (transcription factor AP-4)
- SMO (smoothened, frizzled class receptor)
- MAD2L2 (mitotic arrest deficient 2 like 2)
- JAK2 (Janus kinase 2)
- GATA1 (GATA binding protein 1)
- LHX2 (LIM homeobox 2)
- WFIKKN1 (WAP, follistatin/kazal, immunoglobulin, kunitz and netrin domain containing 1)
- IFI16 (interferon gamma inducible protein 16)
